Organism: Mus musculus
Source: Alliance of Genome Resources curated wild-type expression
Aspect: anatomical structure

Genes expressed here (1):
- Dcx (doublecortin): (TS21, knock-in reporter) PMID:21162077

Further genes annotated to more specific terms (50):
- Igfbp3 (insulin-like growth factor binding protein 3)
- Trps1 (transcriptional repressor GATA binding 1)
- Tspan15 (tetraspanin 15)
- Snorc (secondary ossification center associated regulator of chondrocyte maturation)
- Mmp14 (matrix metallopeptidase 14 (membrane-inserted))
- Gdf6 (growth differentiation factor 6)
- Cilp (cartilage intermediate layer protein, nucleotide pyrophosphohydrolase)
- Tnc (tenascin C)
- Gdf5 (growth differentiation factor 5)
- Rgs5 (regulator of G-protein signaling 5)
- Selenop (selenoprotein P)
- Pax3 (paired box 3)
- Pax1 (paired box 1)
- Hoxc10 (homeobox C10)
- Gsc (goosecoid homeobox)
- Adamts15 (ADAM metallopeptidase with thrombospondin type 1 motif 15)
- Igfbp2 (insulin-like growth factor binding protein 2)
- Acan (aggrecan)
- Ptn (pleiotrophin)
- Timp2 (tissue inhibitor of metalloproteinase 2)
- Col22a1 (collagen, type XXII, alpha 1)
- Rspo2 (R-spondin 2)
- Thbs2 (thrombospondin 2)
- Igf1 (insulin-like growth factor 1)
- Nfatc1 (nuclear factor of activated T cells, cytoplasmic, calcineurin dependent 1)
- Gli1 (GLI-Kruppel family member GLI1)
- Sfrp2 (secreted frizzled-related protein 2)
- Egr1 (early growth response 1)
- Gli2 (GLI-Kruppel family member GLI2)
- Tgfbi (transforming growth factor, beta induced)
- Osmr (oncostatin M receptor)
- Lmx1b (LIM homeobox transcription factor 1 beta)
- Mink1 (misshapen-like kinase 1 (zebrafish))
- Cilp2 (cartilage intermediate layer protein 2)
- Col1a1 (collagen, type I, alpha 1)
- Dpt (dermatopontin)
- Nherf1 (NHERF family PDZ scaffold protein 1)
- Dkk3 (dickkopf WNT signaling pathway inhibitor 3)
- Erg (ETS transcription factor)
- Lox (lysyl oxidase)
- Laptm5 (lysosomal-associated protein transmembrane 5)
- Col2a1 (collagen, type II, alpha 1)
- Matn1 (matrilin 1, cartilage matrix protein)
- Socs2 (suppressor of cytokine signaling 2)
- Stc1 (stanniocalcin 1)
- Comp (cartilage oligomeric matrix protein)
- Scx (scleraxis scleraxis bHLH transcription factor)
- Igf1r (insulin-like growth factor I receptor)
- Robo1 (roundabout guidance receptor 1)
- Hoxa11 (homeobox A11)

Structure: hindlimb joint primordium
Identifier: EMAPA:38062
Parent terms: is a limb joint primordium; part of hindlimb mesenchyme
Child terms with annotated genes: hip joint primordium (6); knee joint primordium (44); foot joint primordium (1)
